Gene list: 16239301-Table3
Species: Homo sapiens
Database: Harmonizome dataset GeneSigDB Published Gene Signatures
Study: PMID:16239301
Link: http://genesigdb.org/genesigdb/signaturedetail.jsp?signatureId=16239301-Table3
Set type: PubMedID
Association: gene-PubMedID associations by PubMedID of publication reporting gene signature
Measurement: association by data aggregation

Genes (23):
- ANXA9 (annexin A9)
- CCNG2 (cyclin G2)
- AP1G1 (adaptor related protein complex 1 subunit gamma 1)
- AR (androgen receptor)
- INPP4B (inositol polyphosphate-4-phosphatase type II B)
- FUT4 (fucosyltransferase 4)
- SLPI (secretory leukocyte peptidase inhibitor)
- UGCG (UDP-glucose ceramide glucosyltransferase)
- CA12 (carbonic anhydrase 12)
- ASAH1 (N-acylsphingosine amidohydrolase 1)
- ADCY9 (adenylate cyclase 9)
- ESR1 (estrogen receptor 1)
- KCNN4 (potassium calcium-activated channel subfamily N member 4)
- CXCR4 (C-X-C motif chemokine receptor 4)
- BNIP3 (BCL2 interacting protein 3)
- TM4SF1 (transmembrane 4 L six family member 1)
- VAV3 (vav guanine nucleotide exchange factor 3)
- CYP1B1 (cytochrome P450 family 1 subfamily B member 1)
- LMO4 (LIM domain only 4)
- IRS1 (insulin receptor substrate 1)
- KIF13B (kinesin family member 13B)
- SCAMP1 (secretory carrier membrane protein 1)
- KDM3A (lysine demethylase 3A)
